decreased Purkinje cell size
Mus musculus, Mouse Genome Informatics, Mammalian Phenotype annotations of single-gene genotypes

decrease in the size of Purkinje cells

Identifier: MP:0014327
Synonyms: reduced Purkinje cell size; small Purkinje cells
Parent terms: is a abnormal Purkinje cell size

Genes whose perturbation gives this phenotype (14):
- Cacna1a (calcium channel, voltage-dependent, P/Q type, alpha 1A subunit): Cacna1a<tg-4J>/Cacna1a<tg-4J> PMID:18597946; Cacna1a<tm2.1Kewa>/Cacna1a<tm2.1Kewa> PMID:23054835
- Dpysl5 (dihydropyrimidinase-like 5): Dpysl5<tm1Gosh>/Dpysl5<tm1Gosh> PMID:21289187
- Galt (galactose-1-phosphate uridyl transferase): Galt<Gt(E285B04)Wrst>/Galt<Gt(E285B04)Wrst> PMID:24549051
- Cacna2d2 (calcium channel, voltage-dependent, alpha 2/delta subunit 2): Cacna2d2<du-2J>/Cacna2d2<du-2J> PMID:17135419
- Btbd9 (BTB domain containing 9): Btbd9<tm1d(EUCOMM)Wtsi>/Btbd9<tm1d(EUCOMM)Wtsi> PMID:32446853
- Atxn3 (ataxin 3): Atxn3<tm2.1(ATXN3*)Mfig>/Atxn3<+> PMID:25301414
- Gas1 (growth arrest specific 1): Gas1<tm1Fan>/Gas1<tm1Fan> PMID:11456442
- Phyhipl (phytanoyl-CoA hydroxylase interacting protein-like): Phyhipl<em1Tsdk>/Phyhipl<em1Tsdk> PMID:33712038
- Fa2h (fatty acid 2-hydroxylase): Fa2h<tm1.1Hama>/Fa2h<tm1.1Hama> PMID:21491498
- Pura (purine rich element binding protein A): Pura<tm1Kkh>/Pura<tm1Kkh> PMID:12972605
- Myh10 (myosin, heavy polypeptide 10, non-muscle): Myh10<tm3Rsad>/Myh10<tm3Rsad> PMID:15034141
- Rora (RAR-related orphan receptor alpha): Rora<tmgc26>/Rora<tmgc26> PMID:20722722; Rora<sg>/Rora<sg> PMID:641237
- Atxn7 (ataxin 7): Atxn7<tm1Hzo>/Atxn7<+> PMID:12575948; Atxn7<tm1Hzo>/Atxn7<tm1Hzo> PMID:22002997
- Crybb2 (crystallin, beta B2): Crybb2<0377>/Crybb2<0377> PMID:18385073
